Ncoa3 (nuclear receptor coactivator 3) (part 1 of 3)
Mus musculus, TFLink, small- and large-scale evidence

Targets (9820):
1700006A11Rik, 1700020L13Rik, 1700056E22Rik, 1700064H15Rik, 1700102P08Rik, 1810010H24Rik, 1810024B03Rik, 1810049J17Rik, 1810062G17Rik, 2010109A12Rik, 2010315B03Rik, 2200002D01Rik, 2210016L21Rik, 2310009B15Rik, 2310022A10Rik, 2310033P09Rik, 2310057M21Rik, 2310061I04Rik, 2410002F23Rik, 2610021A01Rik, 2810021J22Rik, 2810408A11Rik, 3110070M22Rik, 3110082J24Rik, 3300002I08Rik,
4833439L19Rik, 4921504E06Rik, 4930432M17Rik, 4930447C04Rik, 4930455H04Rik, 4930507D05Rik, 4930513O06Rik, 4930519G04Rik, 4930519P11Rik, 4930523C07Rik, 4930524J08Rik, 4930535I16Rik, 4930544D05Rik, 4930558K02Rik, 4931422A03Rik, 4933406P04Rik, 4933424G06Rik, 4933427D14Rik, 4933430I17Rik, 5730522E02Rik, 6030452D12Rik, 6330409D20Rik, 6430548M08Rik, 6430550D23Rik, 6820408C15Rik,
9130230L23Rik, 9430015G10Rik, 9530068E07Rik, A130057D12Rik, A1bg, A1cf, A330017A19Rik, A430033K04Rik, A530016L24Rik, A630076J17Rik, A730015C16Rik, A730061H03Rik, A730071L15Rik, A930002H24Rik, A930033H14Rik, AA474408, AA986860, Aaas, Aacs, Aadac, Aadat, Aagab, Aak1, Aamdc, Aamp,
Aars1, Aars2, Aarsd1, Aasdh, Aasdhppt, Aass, Aatf, Aatk, Abat, Abca1, Abca16, Abca2, Abca3, Abca4, Abca5, Abca6, Abca7, Abca8a, Abca8b, Abcb11, Abcb1a, Abcb1b, Abcb4, Abcb6, Abcb9,
Abcc1, Abcc10, Abcc2, Abcc4, Abcc5, Abcc6, Abcd1, Abcd2, Abcd3, Abcd4, Abce1, Abcf1, Abcf2, Abcf3, Abcg1, Abcg2, Abcg5, Abcg8, Abhd10, Abhd11, Abhd12, Abhd13, Abhd14a, Abhd15, Abhd16a,
Abhd17a, Abhd17b, Abhd17c, Abhd18, Abhd2, Abhd3, Abhd4, Abhd5, Abhd8, Abi1, Abi2, Abi3, Abitram, Abl1, Ablim1, Ablim2, Abr, Abraxas2, Abt1, Abtb1, Abtb2, Acaa1a, Acaa1b, Acaa2, Acaca,
Acacb, Acad10, Acad11, Acad12, Acad8, Acad9, Acadm, Acads, Acadsb, Acadvl, Acap2, Acap3, Acbd3, Acbd4, Acbd5, Acbd6, Accs, Acd, Ace, Acer2, Acer3, Acin1, Acly, Acmsd, Acnat1,
Acnat2, Aco1, Acot12, Acot13, Acot4, Acot7, Acox1, Acox2, Acox3, Acp1, Acp2, Acp5, Acp6, Acsf2, Acsf3, Acsl1, Acsl3, Acsl4, Acsm1, Acsm3, Acsm5, Acss3, Actb, Actg1, Actl6a,
Actl6b, Actn1, Actn4, Actr10, Actr1b, Actr2, Actr3, Actr3b, Actr5, Actr6, Actrt3, Acvr1, Acvr1b, Acvr2a, Acvr2b, Acvrl1, Acy1, Acy3, Acyp1, Adam10, Adam15, Adam17, Adam9, Adamts10, Adamts15,
Adamts17, Adamts5, Adamts6, Adamtsl4, Adamtsl5, Adap2, Adar, Adarb1, Adck1, Adck2, Adck5, Adcy10, Adcy3, Adcy6, Adcy8, Adcy9, Add1, Add3, Adgra3, Adgrb3, Adgrg2, Adgrg3, Adgrl1, Adgrl2, Adgrv1,
Adh1, Adh4, Adh5, Adh6b, Adh7, Adhfe1, Adi1, Adipor1, Adipor2, Adk, Adnp, Adnp2, Ado, Adora2a, Adpgk, Adprh, Adprhl1, Adprm, Adra1b, Adra2b, Adrb1, Adrb2, Adrm1, Adsl, Adss1,
Adss2, Adtrp, Aebp2, Aen, Afap1, Afap1l1, Afdn, Aff1, Aff4, Afg1l, Afg2a, Afg3l1, Afg3l2, Afm, Aftph, Aga, Agap1, Agbl5, Agfg1, Agfg2, Aggf1, Agl, Agmat, Agmo, Ago1,
Ago3, Ago4, Agpat1, Agpat2, Agpat3, Agps, Agrn, Agrp, Agt, Agtpbp1, Agtr1a, Agtrap, Agxt, Agxt2, Ahctf1, Ahcy, Ahcyl1, Ahcyl2, Ahdc1, Ahi1, Ahsa1, Ahsa2, Ahsg, AI854703, AI987944,
Aif1, Aifm1, Aifm2, Aig1, Aimp1, Aimp2, Aip, Airim, Ajuba, Ak1, Ak2, Ak4, Ak6, Ak8, Ak9, Akain1, Akap1, Akap10, Akap11, Akap13, Akap7, Akap8, Akap8l, Akap9, Akip1,
Akirin1, Akirin2, Akna, Aknad1, Akr1a1, Akr1b1, Akr1b7, Akr1c14, Akr1c19, Akr1d1, Akr7a5, Akt1, Akt1s1, Akt2, Akt3, Aktip, Alad, Alas1, Alb, Albfm1, Alcam, Aldh16a1, Aldh1a1, Aldh1a7, Aldh1l2,
Aldh3a2, Aldh3b1, Aldh6a1, Aldh7a1, Aldh9a1, Aldoa, Aldoc, Alg1, Alg11, Alg12, Alg2, Alg3, Alg5, Alg6, Alg9, Alkbh1, Alkbh2, Alkbh3, Alkbh4, Alkbh5, Alkbh6, Alkbh7, Alkbh8, Alms1, Aloxe3,
Alpk1, Alpl, Als2, Als2cl, Alyref, Alyref2, Amacr, Ambp, Ambra1, Amd1, Amdhd1, Amdhd2, Amfr, Amhr2, Amigo2, Amigo3, Ammecr1, Ammecr1l, Amn1, Amot, Amotl2, Ampd2, Amy1, Amz1, Amz2,
Anapc1, Anapc10, Anapc11, Anapc13, Anapc15, Anapc16, Anapc2, Anapc4, Anapc5, Angel1, Angel2, Angptl1, Angptl3, Angptl4, Angptl7, Angptl8, Ank, Ank1, Ank3, Ankfy1, Ankhd1, Ankib1, Ankle1, Ankle2, Ankrd10,
Ankrd12, Ankrd13a, Ankrd13b, Ankrd13c, Ankrd16, Ankrd17, Ankrd2, Ankrd23, Ankrd24, Ankrd26, Ankrd28, Ankrd33b, Ankrd35, Ankrd37, Ankrd39, Ankrd40, Ankrd44, Ankrd46, Ankrd50, Ankrd52, Ankrd54, Ankrd55, Ankrd9, Anks1, Anks4b,
Ankzf1, Ano10, Ano6, Anp32a, Anp32b, Anp32e, Anpep, Antkmt, Antxr1, Antxr2, Anxa11, Anxa4, Anxa5, Anxa6, Aopep, Aox1, Aox3, Ap1ar, Ap1b1, Ap1g1, Ap1g2, Ap1m1, Ap1s1, Ap1s3, Ap2a1,
Ap2a2, Ap2b1, Ap2m1, Ap2s1, Ap3b1, Ap3d1, Ap3m1, Ap3m2, Ap3s1, Ap4b1, Ap4e1, Ap4m1, Ap5b1, Ap5m1, Ap5z1, Apaf1, Apba1, Apba2, Apba3, Apbb1, Apbb2, Apbb3, Apc, Apc2, Apcs,
Apeh, Apex1, Apex2, Aph1a, Aph1b, Aph1c, Api5, Apip, Aplf, Aplnr, Aplp2, Apmap, Apoa2, Apoa4, Apoa5, Apob, Apobec1, Apobr, Apoc1, Apoc2, Apoc3, Apoe, Apoh, Apol7a, Apold1,
Apom, Apon, Apoo, Apool, Appbp2, Appl1, Appl2, Aptx, Aqp11, Aqp8, Aqp9, Aqr, Arap1, Arap2, Arap3, Arb2a, Arc, Areg, Arel1, Arf1, Arf2, Arf3, Arf4, Arf5, Arf6,
Arfgap1, Arfgap2, Arfgap3, Arfgef1, Arfgef2, Arfip1, Arfip2, Arfrp1, Arg1, Arglu1, Arhgap1, Arhgap11a, Arhgap12, Arhgap17, Arhgap18, Arhgap19, Arhgap21, Arhgap23, Arhgap24, Arhgap26, Arhgap28, Arhgap29, Arhgap33, Arhgap35, Arhgap39,
Arhgap4, Arhgap42, Arhgap45, Arhgap6, Arhgdia, Arhgdib, Arhgef1, Arhgef10, Arhgef10l, Arhgef11, Arhgef12, Arhgef16, Arhgef18, Arhgef19, Arhgef2, Arhgef26, Arhgef3, Arhgef37, Arhgef40, Arid1a, Arid1b, Arid2, Arid3a, Arid3b, Arid4a,
Arid4b, Arid5a, Arih1, Arih2, Ark2n, Arl1, Arl13b, Arl15, Arl16, Arl2, Arl2bp, Arl3, Arl4a, Arl4c, Arl4d, Arl5a, Arl5b, Arl6, Arl6ip1, Arl6ip4, Arl6ip5, Arl6ip6, Arl8a, Arl8b, Armc1,
Armc10, Armc2, Armc5, Armc6, Armc8, Armc9, Armcx5, Armh1, Armh2, Armh3, Arnt, Arpc1a, Arpc1b, Arpc3, Arpc5l, Arpin, Arrb1, Arrb2, Arrdc1, Arrdc2, Arrdc3, Arrdc4, Arsk, Art3, Arv1,
Arx, As3mt, Asah1, Asap1, Asap2, Asap3, Asb13, Asb15, Asb16, Asb3, Asb6, Asb7, Asb8, Ascc1, Ascc2, Ascc3, Asf1a, Asf1b, Asgr1, Asgr2, Ash1l, Ash2l, Asic5, Aspa, Aspdh,
Aspg, Asph, Asphd1, Aspm, Aspscr1, Ass1, Aste1, Astn1, Asxl1, Asxl2, Atad1, Atad2, Atad2b, Atad3a, Atat1, Ate1, Atf1, Atf2, Atf3, Atf5, Atf6, Atf7, Atf7ip, Atf7ip2, Atg10,
Atg101, Atg12, Atg13, Atg14, Atg16l1, Atg16l2, Atg2a, Atg2b, Atg4b, Atg4c, Atg4d, Atg5, Atg7, Atg9a, Atic, Atl1, Atl2, Atl3, Atm, Atmin, Atn1, Atosa, Atosb, Atox1, Atp10a,
Atp10d, Atp11a, Atp11c, Atp13a1, Atp13a3, Atp1a1, Atp1a2, Atp1b1, Atp1b2, Atp1b3, Atp2a2, Atp2b1, Atp2b2, Atp2c1, Atp2c2, Atp5f1a, Atp5f1b, Atp5f1c, Atp5f1d, Atp5f1e, Atp5if1, Atp5mc1, Atp5mc3, Atp5me, Atp5mf,
Atp5mj, Atp5mk, Atp5pd, Atp5pf, Atp6ap1, Atp6v0a1, Atp6v0a2, Atp6v0b, Atp6v0c, Atp6v0d1, Atp6v1a, Atp6v1b2, Atp6v1c1, Atp6v1d, Atp6v1e1, Atp6v1f, Atp6v1g1, Atp6v1g2, Atp6v1h, Atp7a, Atp7b, Atp8a1, Atp8b1, Atp8b2, Atp8b5,
Atp9a, Atpaf1, Atpaf2, Atpsckmt, Atr, Atraid, Atrip, Atrn, Atrnl1, Atrx, Atxn10, Atxn1l, Atxn2, Atxn2l, Atxn3, Atxn7, Atxn7l1, Atxn7l2, Atxn7l3, Atxn7l3b, AU040320, AU041133, Auh, Aunip, Aup1,
Aurkaip1, Aurkb, Auts2, Avl9, Avpi1, Avpr1a, AW146154, AW554918, Axin1, Azgp1, Azi2, Azin1, Azin2, B230217C12Rik, B230307C23Rik, B3galnt2, B3galt4, B3galt6, B3gat3, B3glct, B3gnt8, B430305J03Rik, B4galnt3, B4galt3, B4galt5,
B4galt7, B4gat1, B930094E09Rik, B9d2, Baat, Babam2, Bacc1, Bace1, Bach1, Bach2, Bad, Bag1, Bag2, Bag4, Bag5, Bag6, Bahcc1, Bahd1, Baiap2, Baiap2l1, Bak1, Banf1, Banp, Bap1, Bard1,
Barhl1, Batf2, Bax, Baz1a, Baz1b, Baz2a, Baz2b, BB014433, Bbc3, Bbip1, Bbof1, Bbox1, Bbs1, Bbs10, Bbs5, Bbs7, Bbs9, BC024978, BC025920, BC049762, Bcam, Bcap29, Bcap31, Bcar3, Bcas2,
Bcas3, Bcat2, Bcdin3d, Bche, Bckdk, Bcl2, Bcl2l1, Bcl2l11, Bcl2l12, Bcl2l13, Bcl2l2, Bcl3, Bcl6, Bcl7c, Bcl9, Bclaf1, Bclaf3, Bco2, Bcorl1, Bcr, Bcs1l, Bdh1, Bdh2, Bdnf, Bdp1,
Becn1, Bend6, Bend7, Bet1, Bet1l, Bhlhe40, Bhlhe41, Bhmt, Bicc1, Bicd1, Bicdl1, Bid, Bik, Bin1, Birc2, Birc3, Birc6, Bivm, Blcap, Blm, Blmh, Blnk, Bloc1s1, Bloc1s2, Bloc1s3,
Bloc1s4, Bloc1s5, Bloc1s6, Bltp1, Bltp3b, Blvra, Blvrb, Blzf1, Bmal1, Bmal2, Bmf, Bmp1, Bmp7, Bmper, Bmpr1a, Bmpr2, Bms1, Bnip1, Bnip3l, Boc, Bod1l, Bok, Bola1, Bola2, Bola3,
Boll, Bop1, Bora, Borcs6, Borcs7, Borcs8, Bphl, Bpnt1, Bptf, Braf, Brap, Brat1, Brca1, Brca2, Brcc3, Brd1, Brd10, Brd2, Brd3, Brd4, Brd7, Brf1, Bri3, Bri3bp, Brip1,
Brix1, Brme1, Brpf1, Brpf3, Brsk2, Brwd1, Bsdc1, Bsg, Bst2, Btaf1, Btbd10, Btbd16, Btbd2, Btbd3, Btbd6, Btbd7, Btbd8, Btbd9, Btc, Btg1, Btg2, Btg3, Btrc, Bub1, Bub1b,
Bub3, Bud13, Bud23, Bzw1, Bzw2, C1galt1, C1galt1c1, C1qa, C1qbp, C1ql1, C1qtnf1, C1qtnf2, C1ra, C1rl, C2, C2cd3, C2cd4a, C2cd5, C3, C4b, C6, C8a, C8b, C8g, C9,
Ca11, Ca14, Ca2, Ca3, Ca5a, Ca5b, Ca7, Ca8, Caap1, Cab39, Cabcoco1, Cabin1, Cables1, Cabp1, Cabp2, Cabyr, Cacfd1, Cacna1a, Cacna1s, Cacna2d1, Cacnb1, Cacnb3, Cacng2, Cacng3, Cactin,
Cacul1, Cad, Cadps2, Cage1, Calb1, Calcoco1, Cald1, Calhm2, Calhm5, Calhm6, Calm1, Calm2, Calm3, Calr, Calr3, Calu, Camk1, Camk1d, Camk2d, Camkk1, Camkk2, Camkmt, Caml, Camsap1, Camsap2,
Camta1, Cand1, Cant1, Canx, Cap1, Cap2, Capn1, Capn10, Capn15, Capn2, Capn3, Capn7, Capn8, Capns1, Caprin1, Capza1, Card10, Card19, Card6, Carf, Carhsp1, Carinh, Carm1, Carmil3, Carnmt1,
Cars1, Casc3, Casd1, Cask, Caskin2, Casp16, Casp2, Casp3, Casp7, Casp8, Casp8ap2, Casp9, Castor1, Castor2, Casz1, Cat, Catsper2, Catsperd, Catspere2, Cav1, Cav2, Cavin1, Cbarp, Cbfa2t2, Cbl,
Cblb, Cblc, Cbll1, Cbln1, Cbln3, Cbr1, Cbr3, Cbr4, Cbs, Cbx1, Cbx2, Cbx4, Cbx5, Cbx7, Cbx8, Cby1, Cc2d1a, Cc2d1b, Ccar1, Ccar2, Ccbe1, Ccdc102a, Ccdc107, Ccdc110, Ccdc117,
Ccdc12, Ccdc122, Ccdc124, Ccdc125, Ccdc126, Ccdc127, Ccdc13, Ccdc134, Ccdc137, Ccdc14, Ccdc141, Ccdc146, Ccdc148, Ccdc15, Ccdc150, Ccdc154, Ccdc157, Ccdc158, Ccdc159, Ccdc162, Ccdc163, Ccdc167, Ccdc169, Ccdc17, Ccdc171,
Ccdc174, Ccdc18, Ccdc180, Ccdc181, Ccdc184, Ccdc186, Ccdc25, Ccdc28a, Ccdc28b, Ccdc32, Ccdc34, Ccdc38, Ccdc40, Ccdc47, Ccdc50, Ccdc51, Ccdc57, Ccdc59, Ccdc62, Ccdc63, Ccdc66, Ccdc68, Ccdc71, Ccdc71l, Ccdc73,
Ccdc77, Ccdc82, Ccdc83, Ccdc85b, Ccdc85c, Ccdc86, Ccdc87, Ccdc88a, Ccdc88c, Ccdc89, Ccdc9, Ccdc90b, Ccdc91, Ccdc92, Ccdc93, Ccdc97, Ccdc9b, Ccin, Ccl27a, Ccl9, Ccm2, Ccna2, Ccnb1, Ccnb2, Ccnc,
Ccnd1, Ccnd3, Ccndbp1, Ccne2, Ccnf, Ccng1, Ccng2, Ccnh, Ccni, Ccnj, Ccnk, Ccnl1, Ccnl2, Ccno, Ccnt1, Ccnt2, Ccny, Ccnyl1, Ccp110, Ccpg1, Ccrl2, Ccs, Ccsap, Ccser1, Ccser2,
Cct2, Cct4, Cct5, Cct6b, Cct7, Cct8, Cd151, Cd160, Cd164, Cd180, Cd1d1, Cd200, Cd200r3, Cd24a, Cd2ap, Cd2bp2, Cd302, Cd320, Cd36, Cd38, Cd46, Cd47, Cd55, Cd59b, Cd81,
Cd82, Cd83, Cd93, Cda, Cdadc1, Cdan1, Cdc123, Cdc14b, Cdc16, Cdc20, Cdc23, Cdc25a, Cdc25b, Cdc25c, Cdc26, Cdc27, Cdc34, Cdc37, Cdc37l1, Cdc42, Cdc42bpa, Cdc42bpb, Cdc42bpg, Cdc42ep1, Cdc42ep4,
Cdc42ep5, Cdc42se1, Cdc42se2, Cdc45, Cdc50a, Cdc50b, Cdc6, Cdc7, Cdc73, Cdca2, Cdca3, Cdca4, Cdca5, Cdca7, Cdca7l, Cdca8, Cdcp1, Cdh1, Cdh2, Cdh24, Cdhr5, Cdin1, Cdipt, Cdiptos, Cdk1,
Cdk10, Cdk11b, Cdk12, Cdk13, Cdk14, Cdk15, Cdk16, Cdk17, Cdk18, Cdk2, Cdk20, Cdk2ap2, Cdk4, Cdk5r1, Cdk5rap1, Cdk5rap2, Cdk5rap3, Cdk7, Cdk8, Cdk9, Cdkal1, Cdkl1, Cdkl2, Cdkl3, Cdkn1b,
Cdkn2aip, Cdkn2b, Cdkn2d, Cdkn3, Cdo1, Cdon, Cdpf1, Cdr2, Cdr2l, Cds2, Cdt1, Cdv3, Cdyl, Cdyl2, Ceacam1, Ceacam20, Cebpa, Cebpd, Cebpg, Cebpzos, Cecr2, Celf1, Celf2, Celsr2, Cemip2,
Cenatac, Cend1, Cenpa, Cenpb, Cenpe, Cenph, Cenpk, Cenpl, Cenpm, Cenpn, Cenpo, Cenpp, Cenpq, Cenps, Cenpt, Cenpu, Cenpv, Cenpx, Cep104, Cep112, Cep128, Cep131, Cep152, Cep164, Cep170,
Cep170b, Cep250, Cep290, Cep295, Cep350, Cep41, Cep55, Cep57, Cep57l1, Cep63, Cep68, Cep70, Cep72, Cep76, Cep78, Cep83, Cep85, Cep85l, Cep95, Cep97, Cept1, Cercam, Cerkl, Cers2, Cers4,
Cers6, Cert1, Ces1b, Ces1d, Ces1e, Ces1f, Ces1g, Ces2a, Ces2b, Ces2c, Ces2e, Ces2h, Ces3a, Ces3b, Ces4a, Cetn3, Cfap100, Cfap119, Cfap126, Cfap157, Cfap184, Cfap210, Cfap221, Cfap251, Cfap298,
Cfap36, Cfap410, Cfap45, Cfap46, Cfap52, Cfap54, Cfap57, Cfap61, Cfap69, Cfap70, Cfap77, Cfap97d1, Cfb, Cfdp1, Cfh, Cfhr1, Cfhr2, Cfhr4, Cfi, Cflar, Cggbp1, Cgrrf1, Chac1, Chac2, Chadl,
Chaf1a, Chaf1b, Chchd1, Chchd10, Chchd2, Chchd2l2, Chchd3, Chchd4, Chchd5, Chchd6, Chd1, Chd2, Chd3, Chd4, Chd6, Chd7, Chd8, Chd9, Chdh, Cherp, Chfr, Chic2, Chid1, Chka, Chkb,
Chmp1b2, Chmp2a, Chmp3, Chmp5, Chmp6, Chmp7, Chn1, Chn2, Chordc1, Chp1, Chpt1, Chrac1, Chrd, Chrdl2, Chrna2, Chrna4, Chrna5, Chrna7, Chrna9, Chrne, Chst12, Chst14, Chsy1, Chsy3, Chtf18,
Chtf8, Chuk, Ciao1, Ciao2a, Ciao2b, Ciao3, Ciapin1, Ciart, Cib1, Cib2, Cib4, Cibar1, Cic, Cideb, Cidec, Cilk1, Cilp, Cimip2a, Cimip3, Cinp, Cip2a, Cirbp, Cirsr, Cisd2, Cisd3,
Cish, Cited2, Ciz1, Ckap2l, Ckap5, Cklf, Cks1b, Clasp1, Clasrp, Clba1, Clca3a1, Clca3a2, Clcc1, Clcn2, Clcn3, Clcn4, Clcn6, Clcn7, Cldn1, Cldn14, Cldn2, Cldn23, Cldn3, Cldn5, Cldn7,
Cldnd1, Clec16a, Clec1a, Clec2d, Clec2e, Clec4a1, Clhc1, Clic4, Clic5, Clint1, Clip1, Clk1, Clk4, Clmp, Cln3, Cln5, Cln6, Cln8, Clock, Clp1, Clpb, Clpp, Clptm1, Clptm1l, Clrn1,
Clstn3, Cltb, Cltc, Clu, Cluh, Clybl, Cmah, Cmas, Cmbl, Cmc1, Cmc2, Cmc4, Cmpk1, Cmpk2, Cmss1, Cmtm4, Cmtm6, Cmtm8, Cmtr1, Cmtr2, Cmya5, Cnbd2, Cnbp, Cndp2, Cnep1r1,
Cnih1, Cnih3, Cnih4, Cnksr1, Cnksr3, Cnmd, Cnn3, Cnnm2, Cnnm3, Cnnm4, Cnot1, Cnot10, Cnot11, Cnot12, Cnot2, Cnot4, Cnot6, Cnot6l, Cnot7, Cnot8, Cnot9, Cnp, Cnppd1, Cnpy2, Cnpy3,
Cnpy4, Cnrip1, Cnst, Cntd1, Cntn2, Cntrl, Cntrob, Coa3, Coa4, Coa5, Coa7, Coa8, Coasy, Cobll1, Cog2, Cog3, Cog4, Cog5, Cog7, Cog8, Coil, Col15a1, Col16a1, Col18a1, Col1a2,
Col23a1, Col27a1, Col28a1, Col4a2, Col6a2, Colec11, Colec12, Colgalt1, Colgalt2, Commd1, Commd10, Commd1b, Commd3, Commd4, Commd5, Commd6, Commd7, Commd8, Commd9, Comt, Comtd1, Cop1, Copa, Copb1, Cope,
Copg1, Copg2, Coprs, Cops2, Cops4, Cops5, Cops6, Cops7a, Cops7b, Cops8, Cops9, Copz1, Coq10b, Coq2, Coq3, Coq4, Coq5, Coq6, Coq7, Coq8a, Coq8b, Coq9, Coro1a, Coro1b, Coro1c,
Coro6, Coro7, Cotl1, Cox10, Cox11, Cox14, Cox15, Cox16, Cox17, Cox18, Cox19, Cox20, Cox4i1, Cox5a, Cox6b1, Cox6c, Cox7a1, Cox7a2l, Cox8a, Coxfa4, Coxfa4l3, Cp, Cpb2, Cpd, Cpeb1,
Cpeb2, Cpeb3, Cpeb4, Cped1, Cplane1, Cplane2, Cpm, Cpn2, Cpne1, Cpne5, Cpox, Cpped1, Cpq, Cps1, Cpsf1, Cpsf2, Cpsf4, Cpsf4l, Cpsf6, Cpsf7, Cpt1a, Cpt1b, Cpt2, Cptp, Cracr2b,
Cradd, Cramp1, Crat, Crb2, Crb3, Crbn, Creb1, Creb3, Creb3l1, Creb3l2, Creb3l3, Crebl2, Crebrf, Creg1, Creld1, Creld2, Crem, Crim1, Crip2, Crisp2, Crk, Crkl, Crlf2, Crlf3, Crls1,
Crnkl1, Crocc, Crot, Crp, Crtc1, Crtc2, Crtc3, Cry1, Cry2, Cryab, Cryba4, Crybb3, Crybg1, Crygn, Cryl1, Cryz, Cryzl1, Cs, Csad, Csde1, Cse1l, Csgalnact2, Csk, Csnk1a1, Csnk1d,
Csnk1e, Csnk1g1, Csnk1g2, Csnk1g3, Csnk2a1, Csnk2a2, Csnk2b, Cspp1, Csrnp2, Csrp1, Csrp2, Csrp3, Cst3, Cstb, Cstf2, Cstf2t, Cstf3, Ctbp1, Ctbp2, Ctbs, Ctc1, Ctcf, Ctdnep1, Ctdp1, Ctdsp1,
Ctdsp2, Ctdspl, Ctdspl2, Ctf1, Cth, Ctif, Ctnna1, Ctnna3, Ctnnal1, Ctnnb1, Ctnnbip1, Ctnnbl1, Ctnnd1, Ctns, Ctps1, Ctr9, Ctsb, Ctsc, Ctsd, Ctse, Ctsf, Ctsh, Ctsl, Ctso, Cttn,
Cttnbp2nl, Ctu2, Ctxn1, Cuedc1, Cuedc2, Cul1, Cul2, Cul3, Cul4b, Cul5, Cul9, Cutc, Cux1, Cux2, Cwc15, Cwc25, Cwc27, Cwf19l1, Cxadr, Cxcl1, Cxcl10, Cxcl11, Cxcl12, Cxcl16, Cxcl2,
Cxcl3, Cyb561, Cyb561a3, Cyb561d1, Cyb561d2, Cyb5a, Cyb5d1, Cyb5d2, Cyb5r1, Cyb5r3, Cyb5r4, Cyb5rl, Cybc1, Cyc1, Cycs, Cyfip1, Cygb, Cyhr1, Cyld, Cyp17a1, Cyp1a1, Cyp1a2, Cyp1b1, Cyp26a1, Cyp27a1,
Cyp2a12, Cyp2a22, Cyp2a5, Cyp2b19, Cyp2c23, Cyp2c29, Cyp2c37, Cyp2c38, Cyp2c39, Cyp2c54, Cyp2c67, Cyp2c68, Cyp2c69, Cyp2c70, Cyp2d10, Cyp2d12, Cyp2d22, Cyp2d26, Cyp2d9, Cyp2e1, Cyp2f2, Cyp2j5, Cyp2j6, Cyp2r1, Cyp2u1,
Cyp39a1, Cyp3a11, Cyp3a13, Cyp3a25, Cyp3a59, Cyp46a1, Cyp4a32, Cyp4f13, Cyp4f14, Cyp4f15, Cyp4v3, Cyp51, Cyp7a1, Cyp8b1, Cyren, Cyrib, Cys1, Cystm1, Cyth1, Cyth2, Cyth3, Cyth4, Czib, D130043K22Rik, D16Ertd472e,
D17H6S53E, D2hgdh, D3Ertd751e, D5Ertd579e, D630039A03Rik, D8Ertd738e, D930020B18Rik, D930048N14Rik, Daam1, Dab2ip, Dact1, Dact2, Dad1, Dag1, Dap3, Dapk1, Dapk2, Dapk3, Dars2, Daxx, Dazap1, Dazap2, Dbi, Dbil5, Dbndd2,
Dbnl, Dbp, Dbr1, Dbt, Dcaf1, Dcaf10, Dcaf11, Dcaf12, Dcaf13, Dcaf15, Dcaf17, Dcaf4, Dcaf5, Dcaf6, Dcaf7, Dcaf8, Dcakd, Dcbld1, Dcbld2, Dchs1, Dck, Dclk2, Dclre1a, Dclre1b, Dclre1c,
Dcp1a, Dcp1b, Dcph1, Dcps, Dctn1, Dctn2, Dctn4, Dctn5, Dctn6, Dctpp1, Dcun1d1, Dcun1d2, Dcun1d3, Dcun1d4, Dcun1d5, Dcxr, Dda1, Ddah2, Ddb1, Ddb2, Ddc, Ddhd1, Ddias, Ddit3, Ddit4,
Ddit4l, Ddost, Ddr2, Ddrgk1, Ddt, Ddx1, Ddx11, Ddx17, Ddx18, Ddx19a, Ddx19b, Ddx20, Ddx21, Ddx24, Ddx27, Ddx31, Ddx39a, Ddx39b, Ddx3x, Ddx3y, Ddx41, Ddx42, Ddx46, Ddx47, Ddx49,
Ddx50, Ddx51, Ddx54, Ddx55, Ddx56, Ddx59, Ddx6, Ddx60, Deaf1, Decr1, Decr2, Dedd, Def8, Degs1, Dek, Dele1, Dennd10, Dennd1a, Dennd1b, Dennd2c, Dennd2d, Dennd3, Dennd4a, Dennd4b, Dennd4c,
Dennd5a, Dennd5b, Dennd6a, Dennd6b, Denr, Depdc1a, Depdc5, Depdc7, Depp1, Deptor, Derl1, Derl2, Derl3, Derpc, Des, Desi1, Desi2, Det1, Dexi, Dffb, Dgat1, Dgat2, Dgcr6, Dgkd, Dgkq,
Dgkz, Dglucy, Dguok, Dhcr24, Dhcr7, Dhdh, Dhfr, Dhps, Dhrs1, Dhrs13, Dhrs3, Dhrs4, Dhrs7, Dhrs9, Dhtkd1, Dhx15, Dhx16, Dhx29, Dhx30, Dhx32, Dhx33, Dhx34, Dhx35, Dhx36, Dhx37,
Dhx38, Dhx40, Dhx57, Dhx58, Dhx8, Dhx9, Diablo, Diaph1, Diaph2, Diaph3, Dicer1, Dido1, Dimt1, Dio1, Dip2b, Dip2c, Dipk1a, Dipk1b, Dipk1c, Dipk2a, Dis3, Dis3l, Dis3l2, Disp2, Disp3,
Dixdc1, Dkc1, Dkk4, Dlat, Dleu7, Dlg1, Dlg3, Dlg4, Dlg5, Dlgap1, Dlgap4, Dll1, Dll4, Dlst, Dlx1, Dmac2, Dmac2l, Dmap1, Dmd, Dmgdh, Dmpk, Dmwd, Dmxl1, Dmxl2, Dna2,
Dnaaf1, Dnaaf10, Dnaaf19, Dnaaf4, Dnaaf5, Dnah10, Dnah2, Dnah7b, Dnai1, Dnai2, Dnai4, Dnai7, Dnaja1, Dnaja2, Dnaja4, Dnajb1, Dnajb11, Dnajb12, Dnajb2, Dnajb4, Dnajb5, Dnajb6, Dnajb9, Dnajc1, Dnajc11,
Dnajc13, Dnajc14, Dnajc15, Dnajc16, Dnajc17, Dnajc18, Dnajc19, Dnajc2, Dnajc22, Dnajc24, Dnajc25, Dnajc28, Dnajc3, Dnajc30, Dnajc5, Dnajc7, Dnajc8, Dnal4, Dnali1, Dnase1l1, Dnase1l2, Dnase2a, Dnase2b, Dnhd1, Dnlz,
Dnm1l, Dnm2, Dnm3, Dnmt1, Dnmt3a, Dnmt3b, Dnpep, Dnph1, Dnttip1, Dnttip2, Dock11, Dock4, Dock5, Dock6, Dock7, Dock8, Dohh, Dok1, Dok2, Dok4, Dolk, Dolpp1, Donson, Dop1a, Dop1b,
Dot1l, Dpagt1, Dpcd, Dpf1, Dpf2, Dpf3, Dph1, Dph3, Dph5, Dph6, Dph7, Dpm2, Dpm3, Dpp3, Dpp4, Dpp7, Dpp8, Dpp9, Dpy19l1, Dpy19l3, Dpy19l4, Dpy30, Dpyd, Dpysl2, Dpysl4,
Dpysl5, Dr1, Dram1, Dram2, Drap1, Drc10, Drc3, Drc4, Drc8, Drg1, Drg2, Drosha, Dsc2, Dse, Dsg2, Dsn1, Dsp, Dst, Dstn, Dstyk, Dtd2, Dtl, Dtnb, Dtwd1, Dtwd2,
Dtx3l, Dtx4, Dus1l, Dus2, Dus3l, Dus4l, Dusp1, Dusp10, Dusp11, Dusp12, Dusp16, Dusp2, Dusp22, Dusp23, Dusp28, Dusp3, Dusp4, Dusp5, Dusp6, Dusp7, Dut, Dux, Dvl1, Dvl2, Dvl3,
Dxo, Dym, Dync1h1, Dync1i2, Dync1li2, Dync2h1, Dync2i1, Dync2li1, Dynll1, Dynll2, Dynlrb1, Dynlt2b, Dyrk1a, Dyrk1b, Dyrk2, Dysf, Dzank1, Dzip1, Dzip3, E030025P04Rik, E030030I06Rik, E130114P18Rik, E130208F15Rik, E2f1, E2f3,
E2f4, E2f5, E2f6, E2f7, E2f8, E4f1, Eaf1, Eaf2, Eapp, Ears2, Ebf1, Ebf2, Ebf3, Ebna1bp2, Ebp, Ebpl, Ecd, Ece2, Ech1, Echdc1, Echdc3, Echs1, Eci1, Eci2, Ecpas,
Ecsit, Ect2, Edaradd, Edc4, Eddm13, Edem2, Edem3, Edf1, Edn1, Ednra, Edrf1, Eed, Eef1a1, Eef1akmt2, Eef1akmt3, Eef1akmt4, Eef1b2, Eef1d, Eef1e1, Eef1g, Eef2, Eef2k, Eefsec, Eeig1, Eeig2,
Eepd1, Efcab11, Efcab14, Efcab7, Efemp2, Efhb, Efhd2, Efna1, Efna4, Efna5, Efnb1, Efnb2, Efr3a, Eftud2, Egf, Egfl7, Egfr, Egln2, Egln3, Egr1, Egr2, Egr3, Ehbp1, Ehd1, Ehd2,
Ehd3, Ehhadh, Ehmt1, Ehmt2, Ei24, Eid1, Eid2b, Eif1, Eif1a, Eif1ad, Eif1ax, Eif1b, Eif2a, Eif2b1, Eif2b3, Eif2b4, Eif2b5, Eif2s1, Eif2s2, Eif2s3x, Eif2s3y, Eif3a, Eif3b, Eif3c, Eif3d,
Eif3f, Eif3h, Eif3i, Eif3j1, Eif3k, Eif3l, Eif3m, Eif4a1, Eif4a2, Eif4a3, Eif4e, Eif4e2, Eif4ebp2, Eif4ebp3, Eif4enif1, Eif4g1, Eif4g2, Eif4g3, Eif4h, Eif5, Eif5a, Eif5a2, Eif5b, Eif6, Eipr1,
Elac1, Elane, Elavl1, Elavl2, Elf1, Elf2, Elf3, Elf5, Elk4, Ell, Ell2, Ell3, Elmo2, Elmod2, Elmod3, Eloa, Elob, Eloc, Elovl1, Elovl4, Elovl5, Elovl6, Elp1, Elp2, Elp3,
Elp4, Elp5, Elp6, Emc1, Emc10, Emc2, Emc3, Emc4, Emc6, Emc7, Emc8, Emc9, Emd, Eme1, Eme2, Emg1, Emilin1, Emilin2, Eml1, Eml3, Eml4, Eml6, Emp1, Emsy, Enah,
Enc1, Endod1, Endov, Eng, Engase, Enho, Enkd1, Enkur, Eno1, Eno3, Enoph1, Enpep, Enpp1, Enpp3, Enpp5, Ensa, Entpd1, Entpd5, Entpd6, Entpd7, Entpd8, Entr1, Entrep1, Eny2, Eogt,
Ep300, Ep400, Epas1, Epb41, Epb41l1, Epb41l4b, Epb41l5, Epc2, Epg5, Epha1, Epha2, Epha7, Ephb3, Ephx1, Ephx2, Ephx3, Epm2a, Epm2aip1, Epn1, Epn2, Epo, Epop, Eps15, Eps15l1, Eps8l1,
Eral1, Erap1, Erbb3, Erbb4, Erbin, Erc1, Ercc1, Ercc2, Ercc3, Ercc4, Ercc5, Ercc6, Ercc6l2, Ercc8, Erg28, Ergic1, Ergic2, Ergic3, Erh, Eri2, Eri3, Erich1, Erich2, Erlec1, Erlin1,
Erlin2, Erln, Ermp1, Ern1, Ero1a, Ero1b, Erp29, Erp44, Errfi1, Esam, Esco1, Esco2, Esd, Esf1, Espl1, Espn, Esr1, Esrp2, Esrra, Esrrb, Esrrg, Ess2, Esyt1, Esyt2, Etf1,
Etfa, Etfb, Etfdh, Etfrf1, Etl4, Etnk2, Etnppl, Ets2, Etv1, Etv3, Etv5, Etv6, Eva1a, Eva1c, Evi5, Evi5l, Exd1, Exd2, Exo1, Exoc2, Exoc3, Exoc4, Exoc5, Exoc6, Exoc6b,
Exoc7, Exoc8, Exog, Exosc1, Exosc10, Exosc2, Exosc3, Exosc4, Exosc7, Exosc8, Exosc9, Exph5, Ext1, Ext2, Extl1, Extl2, Extl3, Eya3, Ezh1, Ezh2, F10, F11, F11r, F12, F13b,
F2, F2r, F3, F7, F9, Faah, Faap100, Faap20, Fabp1, Fadd, Fads1, Fads2, Faf1, Faf2, Fah, Fahd1, Fahd2a, Faim, Fam107b, Fam110a, Fam110b, Fam110d, Fam114a1, Fam120a, Fam120b,
Fam124a, Fam131a, Fam133b, Fam135a, Fam13a, Fam13b, Fam13c, Fam149a, Fam149b, Fam161b, Fam167b, Fam168a, Fam168b, Fam169b, Fam170b, Fam171a1, Fam171a2, Fam174a, Fam174c, Fam181a, Fam184a, Fam185a, Fam193a, Fam193b, Fam204a,
Fam20b, Fam20c, Fam216a, Fam219a, Fam220a, Fam221b, Fam222b, Fam227a, Fam227b, Fam229b, Fam234a, Fam241b, Fam32a, Fam3a, Fam3c, Fam47e, Fam50a, Fam50b, Fam53a, Fam53b, Fam53c, Fam72a, Fam76a, Fam76b, Fam89b,
Fam8a1, Fam90a1b, Fam91a1, Fam98a, Fam98b, Fam98c, Fanca, Fancc, Fancd2, Fance, Fancf, Fanci, Fank1, Farp1, Farp2, Fars2, Farsa, Farsb, Fas, Fasn, Fastk, Fastkd1, Fastkd2, Fastkd3, Fastkd5,
Fat1, Fau, Faxc, Fbf1, Fbh1, Fbp1, Fbp2, Fbrs, Fbrsl1, Fbxl12, Fbxl13, Fbxl14, Fbxl15, Fbxl17, Fbxl18, Fbxl19, Fbxl20, Fbxl21, Fbxl3, Fbxl4, Fbxl5, Fbxl6, Fbxl7, Fbxl8, Fbxl9,
Fbxo10, Fbxo11, Fbxo2, Fbxo22, Fbxo24, Fbxo28, Fbxo3, Fbxo30, Fbxo31, Fbxo32, Fbxo33, Fbxo34, Fbxo36, Fbxo38, Fbxo4, Fbxo42, Fbxo43, Fbxo44, Fbxo45, Fbxo46, Fbxo47, Fbxo5, Fbxo6, Fbxo9, Fbxw11,
Fbxw2, Fbxw4, Fbxw5, Fbxw7, Fcf1, Fcgrt, Fcho2, Fchsd2, Fcmr, Fcna, Fcnb, Fcrl2, Fcsk, Fdft1, Fdps, Fdx1, Fdx2, Fdxacb1, Fdxr, Fem1a, Fem1c, Fen1, Fermt2, Ferry3, Fes,
Fetub, Fez2, Fezf1, Ffar2, Fga, Fgb, Fgd4, Fgd6, Fgf1, Fgf21, Fgf9, Fgfr1, Fgfr1op2, Fgfr2, Fgfr3, Fgfr4, Fgfrl1, Fgg, Fggy, Fgl1, Fh1, Fhad1, Fhdc1, Fhip1b, Fhip2a,
Fhip2b, Fhit, Fhl2, Fhl4, Fhod1, Fhod3, Fibp, Ficd, Fig4, Fign, Fignl1, Filip1, Fis1, Fitm2, Fiz1, Fkbp10, Fkbp11, Fkbp14, Fkbp15, Fkbp1a, Fkbp1b, Fkbp2, Fkbp3, Fkbp4, Fkbp5,
Fkbp7, Fkbp9, Fkrp, Fktn, Flad1, Flcn, Fli1, Flna, Flot1, Flot2, Flrt3, Flt1, Flt3l, Flvcr1, Flvcr2, Flywch1, Flywch2, Fmn1, Fmnl1, Fmnl3, Fmo1, Fmr1, Fn1, Fn3k, Fn3krp,
Fnbp1, Fnbp1l, Fnbp4, Fndc3a, Fndc3b, Fnip2, Fnta, Fntb, Focad, Fos, Fosb, Fosl1, Fosl2, Foxa1, Foxa2, Foxa3, Foxc1, Foxf2, Foxj1, Foxj2, Foxj3, Foxk1, Foxm1, Foxn2, Foxn3,
Foxo1, Foxo3, Foxo4, Foxo6, Foxp1, Foxp2, Foxp4, Foxq1, Foxred1, Foxred2, Fpgs, Fpgt, Fra10ac1, Frat1, Frat2, Frg1, Frg2f1, Frk, Frmd4a, Frmd4b, Frmd5, Frmd6, Frmd8, Frs3, Fryl,
Fscn1, Fscn3, Fstl1, Fstl3, Ftcd, Fth1, Ftl1, Fto, Ftsj1, Ftsj3, Fubp1, Fuca1, Fundc1, Fuom, Furin, Fus, Fut10, Fut8, Fv1, Fxr1, Fxr2, Fxyd1, Fxyd4, Fxyd6, Fyb1,
Fyco1, Fyn, Fyttd1, Fzd1, Fzd3, Fzd4, Fzd5, Fzd6, Fzd7, Fzd8, Fzr1, G2e3, G3bp1, G430095P16Rik, G6pc1, G6pc3, G6pdx, Gaa, Gabarap, Gabarapl1, Gabbr1, Gabpa, Gabpb1, Gabrb3, Gadd45a,
Gadd45b, Gak, Gale, Galk1, Galk2, Galm, Galns, Galnt1, Galnt10, Galnt2, Galnt9, Galr3, Galt, Gamt, Gan, Ganab, Ganc, Gapdh, Gapdhrt, Gapdhs, Gapvd1, Gar1, Garem1, Garem2, Garnl3,
Garre1, Gars1, Gart, Gas2, Gas2l1, Gas2l3, Gas6, Gas7, Gata3, Gata3os, Gata4, Gata6, Gatad2a, Gatad2b, Gatb, Gatc, Gatd1, Gatd3a, Gatm, Gba1, Gba2, Gbe1, Gbf1, Gbp10, Gbp11,
Gbp2, Gbp5, Gbp6, Gbp7, Gbp8, Gbp9, Gc, Gcat, Gcc1, Gcdh, Gcgr, Gch1, Gchfr, Gck, Gclc, Gclm, Gcn1, Gcnt2, Gcnt4, Gcsh, Gdap2, Gde1, Gdf9, Gdi2, Gdpd1,
Gdpgp1, Gemin2, Gemin4, Gemin6, Gemin7, Gemin8, Gen1, Get4, Gfap, Gfer, Gfi1b, Gfm1, Gfm2, Gfod1, Gfod2, Gfpt1, Gfpt2, Gfra1, Gfus, Gfy, Gga1, Gga2, Gga3, Ggact, Ggct,
Ggcx, Ggh, Ggn, Ggnbp1, Ggps1, Ggt1, Ggt5, Ggt6, Ggt7, Ghdc, Ghitm, Ghr, Gid4, Gid8, Gimap1, Gimap5, Gimap6, Gimap8, Gimap9, Gin1, Ginm1, Gins1, Gins2, Gins3, Gins4,
Gipc1, Gipc3, Git2, Gja1, Gjb1, Gjc1, Gjc2, Gjd2, Gk, Glb1, Glcci1, Glce, Gle1, Glg1, Glmn, Glmp, Glo1, Glod4, Glra1, Glrx, Glrx2, Glrx5, Gls, Gls2, Glt28d2,
Gltp, Gltpd2, Glud1, Glul, Glyat, Glyctk, Glyr1, Gm10153, Gm10190, Gm10277, Gm10306, Gm10337, Gm10382, Gm10447, Gm10549, Gm10563, Gm10644, Gm10699, Gm10715, Gm10717, Gm10719, Gm10720, Gm10722, Gm10762, Gm10778
